Organism: Homo sapiens
Source: Harmonizome dataset GeneSigDB Published Gene Signatures
Set type: PubMedID
Association: gene-PubMedID associations by PubMedID of publication reporting gene signature
Measurement: association by data aggregation

Genes (21):
PRSS16, ZUP1, HLA-DQB1, VPS52, MAP3K7, GSTA4, UBD, HLA-DPA1, DSE, LST1, TRAF3IP2, RGL2, GPSM3, HLA-DPB1, MTRES1, NUP153, HLA-DQA1, SERPINB9, CD83, LTB, HLA-DRB1

Set: 18464117-Table2
Study: PMID:18464117
Link: http://genesigdb.org/genesigdb/signaturedetail.jsp?signatureId=18464117-Table2
